PD135187
Homo sapiens, Probes & Drugs

Targets (4):
- JAK1 (Janus kinase 1): covalent; biochemical pActivity 5.58
- JAK2 (Janus kinase 2): covalent
- JAK3 (Janus kinase 3): covalent; biochemical pActivity 7.98
- TYK2 (tyrosine kinase 2): covalent
